Organism: Mus musculus
Source: miEAA, GO Annotations indirect mature

microRNAs (8):
mmu-miR-136-5p, mmu-miR-15a-5p, mmu-miR-17-5p, mmu-miR-181a-5p, mmu-miR-26a-5p, mmu-miR-297a-5p, mmu-miR-425-5p, mmu-miR-7b-5p

microRNA set: L-serine import across plasma membrane (GO:1903812)
